# PMC5836443-12864 2018 4568 MOESM5 ESM.xlsx-Catabolism Protein 60 AR-DE gen-Symbol AR

Organism: Homo sapiens
Source: Enrichr library Rummagene transcription factors
Set type: gene sets mined from supplementary tables of open-access papers
Resource: https://rummagene.com/

Genes (62):
ASB9, PSMF1, SNF8, NPM1, AMBP, CTSV, GJA1, COPG1, RNF128, PLPP3, HSP90B1, CTSB, PCYOX1, NF2, BCL2, CRTAP, USP3, EDEM1, CCT5, CCT4, PHB1, P3H1, CCT6A, F2, ADAMTS13,
DPP7, QRSL1, TASP1, FOXO1, PPP2CA, COX10, FBXO7, PLG, LPL, GOLGA7, CCT2, F9, C1S, CHP1, MYLIP, PTPN2, HSP90B2P, NAALAD2, RASSF2, CTSL, TCP1, PROC, AGT, LSS, VTN,
ADAMTS9, EGF, TRIM37, CASP3, SPINK5, SH3GLB1, GPLD1, MYH9, LAMP1, ODC1, RNF168, CPNE1

Study: PMC5836443
